Kinase: PDPK1 (3-phosphoinositide dependent protein kinase 1)
Species: Homo sapiens
Database: KEA3, Cheng.PPI library
Content: binding partners compiled by Cheng and colleagues

Interacting proteins (46):
AKT1, AKT2, AKT3, AKTIP, CARD11, CDAN1, HSP90AA1, ILK, IRS1, ITGB3, MTOR, NHERF2, PAK1, PKN1, PKN2, PNN, PPP2R2B, PRKACA, PRKCB, PRKCD, PRKCE, PRKCI, PRKCZ, PRSS23, PTK2B,
PTPN12, PTPN22, PTPRB, PTPRC, PTPRG, PTPRJ, PTPRK, PTPRO, PXN, RALGDS, RPS6KA1, RPS6KA3, RPS6KB1, RPS6KB2, SGK1, SGK2, SGK3, SRC, STRAP, YWHAH, YWHAQ
